Organism: Homo sapiens
Source: Harmonizome dataset GeneSigDB Published Gene Signatures
Set type: PubMedID
Association: gene-PubMedID associations by PubMedID of publication reporting gene signature
Measurement: association by data aggregation

Genes (116):
- ACKR4 (atypical chemokine receptor 4)
- ACSS1 (acyl-CoA synthetase short chain family member 1)
- AFDN (afadin, adherens junction formation factor)
- AGBL2 (AGBL carboxypeptidase 2)
- AK1 (adenylate kinase 1)
- AK8 (adenylate kinase 8)
- ARL17A (ARF like GTPase 17A)
- ARMC3 (armadillo repeat containing 3)
- BBS2 (Bardet-Biedl syndrome 2)
- C3 (complement C3)
- C6 (complement C6)
- CAPS (calcyphosine)
- CAST (calpastatin)
- CATSPER2P1 (CATSPER2 pseudogene 1)
- CC2D2A (coiled-coil and C2 domain containing 2A)
- CCDC17 (coiled-coil domain containing 17)
- CCDC78 (coiled-coil domain containing 78)
- CCDC8 (coiled-coil domain containing 8 subunit of 3M complex)
- CCDC88C (coiled-coil and HOOK domain protein 88C)
- CCNA1 (cyclin A1)
- CEP126 (centrosomal protein 126)
- CEP95 (centrosomal protein 95)
- CFAP100 (cilia and flagella associated protein 100)
- CFAP119 (cilia and flagella associated protein 119)
- CFAP157 (cilia and flagella associated protein 157)
- CFAP52 (cilia and flagella associated protein 52)
- CFAP70 (cilia and flagella associated protein 70)
- CHRNA10 (cholinergic receptor nicotinic alpha 10 subunit)
- CKB (creatine kinase B)
- CTSH (cathepsin H)
- CX3CL1 (C-X3-C motif chemokine ligand 1)
- CYP4X1 (cytochrome P450 family 4 subfamily X member 1)
- DHCR24 (24-dehydrocholesterol reductase)
- DNAH12 (dynein axonemal heavy chain 12)
- DNAH2 (dynein axonemal heavy chain 2)
- DNAH9 (dynein axonemal heavy chain 9)
- DNAJA4 (DnaJ heat shock protein family (Hsp40) member A4)
- DRC1 (dynein regulatory complex subunit 1)
- DRC7 (dynein regulatory complex subunit 7)
- DTX3 (deltex E3 ubiquitin ligase 3)
- EFEMP1 (EGF-like fibulin extracellular matrix protein 1)
- EFHC1 (EF-hand domain containing 1)
- EPN2 (epsin 2)
- ERICH3 (glutamate rich 3)
- EXOSC10 (exosome component 10)
- FAM216B (family with sequence similarity 216 member B)
- FANK1 (fibronectin type III and ankyrin repeat domains 1)
- FBXW10 (F-box and WD repeat domain containing 10)
- FHAD1 (forkhead associated phosphopeptide binding domain 1)
- FHOD3 (formin homology 2 domain containing 3)
- FOLR1 (folate receptor alpha)
- FOLR3 (folate receptor gamma)
- FTO (FTO alpha-ketoglutarate dependent dioxygenase)
- GAS2L2 (growth arrest specific 2 like 2)
- GGA1 (golgi associated, gamma adaptin ear containing, ARF binding protein 1)
- GPR162 (G protein-coupled receptor 162)
- HNF1A (HNF1 homeobox A)
- HPN (hepsin)
- IFT172 (intraflagellar transport 172)
- IK (IK cytokine)
- INHBB (inhibin subunit beta B)
- IRX5 (iroquois homeobox 5)
- JPT2 (Jupiter microtubule associated homolog 2)
- LAG3 (lymphocyte activating 3)
- LRIG1 (leucine rich repeats and immunoglobulin like domains 1)
- LRRC46 (leucine rich repeat containing 46)
- LRRC61 (leucine rich repeat containing 61)
- LRWD1 (leucine rich repeats and WD repeat domain containing 1)
- MAT1A (methionine adenosyltransferase 1A)
- MPHOSPH10 (M-phase phosphoprotein 10)
- MRNIP (MRN complex interacting protein)
- MYCBPAP (MYCBP associated protein)
- NCOR2 (nuclear receptor corepressor 2)
- NPHP1 (nephrocystin 1)
- NUDC (nuclear distribution C, dynein complex regulator)
- OSBPL6 (oxysterol binding protein like 6)
- PAGR1 (PAXIP1 associated glutamate rich protein 1)
- PEX14 (peroxisomal biogenesis factor 14)
- PLEKHS1 (pleckstrin homology domain containing S1)
- POTEM (POTE ankyrin domain family member M)
- PPOX (protoporphyrinogen oxidase)
- PPP1R16B (protein phosphatase 1 regulatory subunit 16B)
- PRR29 (proline rich 29)
- RABL2B (RAB, member of RAS oncogene family like 2B)
- RAMP1 (receptor activity modifying protein 1)
- RASIP1 (Ras interacting protein 1)
- RGN (regucalcin)
- RSAD2 (radical S-adenosyl methionine domain containing 2)
- RUVBL2 (RuvB like AAA ATPase 2)
- SAPCD1 (suppressor APC domain containing 1)
- SCGB3A1 (secretoglobin family 3A member 1)
- SERPINI2 (serpin family I member 2)
- SLC22A4 (solute carrier family 22 member 4)
- SLC23A1 (solute carrier family 23 member 1)
- SLC25A29 (solute carrier family 25 member 29)
- SLPI (secretory leukocyte peptidase inhibitor)
- SPACA9 (sperm acrosome associated 9)
- SPAG5 (sperm associated antigen 5)
- SRSF5 (serine and arginine rich splicing factor 5)
- STEAP3 (STEAP3 metalloreductase)
- STING1 (stimulator of interferon response cGAMP interactor 1)
- STK33 (serine/threonine kinase 33)
- SYNE1 (spectrin repeat containing nuclear envelope protein 1)
- TMT1A (thiol methyltransferase 1A)
- TPM2 (tropomyosin 2)
- TTC12 (tetratricopeptide repeat domain 12)
- TTC21A (tetratricopeptide repeat domain 21A)
- TUBB2A (tubulin beta 2A class IIa)
- UBAC1 (UBA domain containing 1)
- UBXN11 (UBX domain protein 11)
- USP34 (ubiquitin specific peptidase 34)
- WDR38 (WD repeat domain 38)
- WDR6 (WD repeat domain 6)
- XRCC1 (X-ray repair cross complementing 1)
- ZMYND10 (zinc finger MYND-type containing 10)
- ZNF592 (zinc finger protein 592)

Gene list: 19334046-TableS3b
Study: PMID:19334046
Link: http://genesigdb.org/genesigdb/signaturedetail.jsp?signatureId=19334046-TableS3b
